Organism: Homo sapiens
Source: Harmonizome dataset GO Biological Process Annotations
Set type: biological process
Association: gene-biological process associations from curated gene annotations
Measurement: association by literature curation

Genes (7):
- ADRA1B (adrenoceptor alpha 1B)
- INS (insulin)
- PHKG2 (phosphorylase kinase catalytic subunit gamma 2)
- PPP1CA (protein phosphatase 1 catalytic subunit alpha)
- PPP1CB (protein phosphatase 1 catalytic subunit beta)
- PPP1R3B (protein phosphatase 1 regulatory subunit 3B)
- PPP1R3D (protein phosphatase 1 regulatory subunit 3D)

Gene set: regulation of glycogen catabolic process
Any process that modulates the frequency, rate or extent of the chemical reactions and pathways resulting in the breakdown of glycogen. (Gene Ontology, GO_0005981)
Link: http://amigo.geneontology.org/amigo/term/GO:0005981
